# cardiac jelly

Organism: Danio rerio
Source: ZFIN single-gene phenotypes, by affected structure or process
Aspect: zebrafish anatomy

The extracellular matrix between the myocardium and the endocardium. The cardiac jelly plays a central role in the septation of the heart and comprises most of the thickness of the heart wall at early stages, but disappears as the heart differentiates.

Genes whose perturbation gives this phenotype (15):
- cdh5 (cadherin 5): (physical quality) AB + MO5-cdh5 ZDB-PUB-100126-18
- gnptab (N-acetylglucosamine-1-phosphate transferase subunits alpha and beta): (mislocalised) f1Tg/f1Tg + MO2-gnptab ZDB-PUB-201020-13; (spatial pattern) f1Tg/f1Tg + MO2-gnptab ZDB-PUB-201020-13; (mislocalised) gnptab<ga2/ga2> ZDB-PUB-201020-13; 3 more
- fn1b (fibronectin 1b): (cell decreased amount) AB + MO3-fn1b ZDB-PUB-160526-6
- smyd1b (SET and MYND domain containing 1b): (increased amount) smyd1b<tm123a/tm123a> ZDB-PUB-250126-2
- apc (APC regulator of WNT signaling pathway): (increased volume) apc<hu745/hu745> ZDB-PUB-031014-8
- kctd10 (potassium channel tetramerization domain containing 10): (increased thickness) kctd10<zf558/zf558> ZDB-PUB-140318-20
- gaa (alpha glucosidase): (increased amount) WT + MO2-gaa ZDB-PUB-200110-16
- tie1 (tyrosine kinase with immunoglobulin-like and EGF-like domains 1): (increased thickness) tie1<bns208/bns208>; s843Tg ZDB-PUB-201002-150
- ccm2 (CCM2 scaffold protein): (absent) ccm2<hi296aTg/hi296aTg> ZDB-PUB-210511-17
- has2 (hyaluronan synthase 2): (decreased volume) WT + MO1-has2 ZDB-PUB-111011-3
- myh6 (myosin, heavy chain 6, cardiac muscle, alpha): (distended) myh6<m448/m448> ZDB-PUB-970210-24
- npnta (nephronectin a): (increased volume) WT + MO2-npnta ZDB-PUB-111011-3; (mislocalised) WT + MO2-npnta ZDB-PUB-111011-3
- axin1 (axin 1): (increased volume) axin1<tm13/tm13> ZDB-PUB-031014-8
- klf2a (KLF transcription factor 2a): (cell disorganized) klf2a<ig4/ig4>; rk8Tg; ubs3Tg ZDB-PUB-160526-6
- med10 (mediator complex subunit 10): (decreased amount) med10<m683/m683>; y1Tg ZDB-PUB-160628-12

Identifier: ZFA:0001318
Parent terms: is a anatomical entity; is a portion of tissue; part of primitive heart tube
